Gene list: gastrointestinal tract
Species: Homo sapiens
Database: Harmonizome dataset TISSUES Curated Tissue Protein Expression Evidence Scores
Description: The gastrointestinal tract includes both stomach and intestine. (BRENDA Tissue and Enzyme Source Ontology, BTO_0000511)
Set type: tissue
Association: protein-tissue associations by integrating evidence from manual literature curation
Measurement: association by literature curation

Genes (2163):
A1CF, A4GNT, AACS, AADAC, AASDH, AASDHPPT, ABCA9, ABCB5, ABCB6, ABCC10, ABCC3, ABCE1, ABCF2, ABHD17A, ABHD17AP1, ABHD2, ABLIM3, ABT1, ABTB2, ACAD11, ACADL, ACADM, ACAT2, ACBD4, ACD,
ACKR5, ACO2, ACOT4, ACOT7, ACOX1, ACOX2, ACP1, ACSL4, ACSL5, ACTA2, ACTB, ACTG1, ACTG2, ACTL6B, ACTN1, ACTR1A, ACTR1B, ACTR3, ACTR3B, ACTR6, ACTR8, ACTRT3, ACVR2A, ACY3, ADAMDEC1,
ADAMTS5, ADAP1, ADAT2, ADCK5, ADCY10, ADGRE5, ADGRF1, ADGRG1, ADGRG5, ADGRL3, ADH1B, ADH6, ADH7, ADIPOR2, ADTRP, AEN, AFP, AFTPH, AGR2, AGRN, AGTRAP, AHCY, AHCYL1, AHCYL2, AHI1,
AHNAK2, AHRR, AHSA2P, AHSG, AIDA, AIG1, AK1, AK2, AKAP1, AKAP7, AKAP9, AKNAD1, AKR1A1, AKR1B1, AKR1B10, AKR1C1, AKR1C2, AKR1C3, AKR1E2, AKR7A2, AKR7L, ALAS1, ALB, ALDH18A1, ALDH1A1,
ALDH1L1, ALDH2, ALDH3A1, ALDH9A1, ALDOA, ALDOC, ALG13, ALPG, AMDHD1, AMIGO2, AMT, ANAPC1, ANG, ANGPT1, ANGPT2, ANKEF1, ANKMY2, ANKRD13C, ANKRD34B, ANKRD49, ANKZF1, ANPEP, ANXA10, ANXA13, ANXA2,
ANXA3, ANXA7, ANXA9, AOX1, AP1M2, AP3B1, AP3B2, AP3S2, APIP, APOA1, APOA4, APOB, APOBEC1, APPL2, APTX, AQP10, AQP2, AQP8, ARB2A, ARFGEF3, ARHGAP29, ARHGAP32, ARHGAP8, ARHGAP9, ARHGDIA,
ARHGEF10, ARHGEF10L, ARHGEF17, ARHGEF19, ARHGEF38, ARID1A, ARID5B, ARL14, ARL15, ARL3, ARMC1, ARMC7, ARMCX4, ARPC2, ARSB, ARSD, ASAP3, ASB13, ASB2, ASB7, ASB8, ASCC2, ASIC5, ASMTL, ASPHD1,
ASPM, ASPN, ASS1, ATAD3A, ATF7, ATF7IP, ATF7IP2, ATG16L1, ATG16L2, ATG9A, ATIC, ATL2, ATP10B, ATP11B, ATP2B1, ATP2C2, ATP4B, ATP5F1A, ATP5F1B, ATP6V0D2, ATP6V1E1, ATP7A, ATP8B1, ATP8B2, ATP8B4,
ATPSCKMT, ATRIP, ATXN2L, ATXN7, AURKA, AXL, AZGP1, B3GALT1, B3GALT5, B3GNT1, B3GNT3, B3GNT6, B4GALT4, BACE2, BAIAP2, BANK1, BARX2, BATF2, BBS1, BCAP31, BCAS3, BCHE, BCL2L1, BCLAF1, BCLAF3,
BCO1, BCS1L, BEST2, BIN2, BIVM, BKGD, BLCAP, BLTP1, BLVRB, BMP4, BOD1L1, BOLA1, BOLA3, BORA, BPGM, BRAF, BRAT1, BRD3, BRI3, BSPRY, BTBD10, BTBD2, BTF3, BTG1, BTN2A1,
BTNL3, BTNL8, BTNL9, C11orf52, C14orf119, C14orf39, C16orf89, C17orf78, C19orf12, C1orf116, C1QTNF1, C1R, C2, C2CD4A, C3orf52, C6orf89, C8G, CA7, CA9, CAB39, CACHD1, CACNA1C, CACNB2, CACNB3, CACUL1,
CACYBP, CAD, CADM2, CADPS2, CALB2, CALCOCO2, CALM1, CALM2, CALM3, CALML4, CALR, CAMKK2, CAMKMT, CAMLG, CAPN13, CAPN9, CAPRIN1, CAPZA1, CAPZA2, CAPZB, CARD14, CARD6, CARF, CARMIL1, CARS2,
CASC3, CASD1, CASK, CASP5, CASP9, CASZ1, CAT, CBLB, CBLIF, CBR4, CBX1, CBX3, CBX4, CBX8, CCDC80, CCDC88C, CCDC92, CCHCR1, CCKAR, CCKBR, CCL11, CCL24, CCL26, CCL7, CCN4,
CCNB1IP1, CCSAP, CCT2, CCT3, CCT5, CCT6A, CCT7, CD109, CD151, CD164, CD177, CD274, CD300LF, CD320, CD44, CD58, CD59, CD79A, CD79B, CD82, CDC20, CDC23, CDC25C, CDC40, CDC42,
CDC42EP4, CDCA4, CDCA7, CDCA8, CDH17, CDHR3, CDK10, CDK18, CDK5RAP1, CDK5RAP3, CDKN2AIP, CDX1, CDX2, CEACAM1, CEACAM7, CENPN, CENPQ, CENPU, CENPW, CEP76, CEP89, CERS5, CERS6, CES2, CES3,
CFAP410, CFB, CFD, CFL1, CFLAR, CGNL1, CHCHD1, CHCHD2, CHCHD4, CHCHD5, CHD8, CHEK2, CHGA, CHMP4C, CHN1, CHN2, CHORDC1, CHP2, CHPF, CHRFAM7A, CHRNA7, CHST12, CHST15, CHST5, CIAO1,
CIAO3, CIDEB, CIDEC, CIMAP1D, CISH, CKB, CKMT1A, CKMT1B, CLCA1, CLCA4, CLCN3, CLCNKA, CLDN2, CLDN3, CLDN4, CLDN7, CLDN8, CLEC18A, CLEC18C, CLEC2B, CLEC7A, CLIC5, CLIC6, CLINT1, CLIP1,
CLMN, CLNS1A, CLPTM1L, CLRN3, CLTC, CLTRN, CLU, CMAS, CMPK1, CNDP2, CNN1, CNNM2, CNOT11, CNOT8, CNPPD1, CNPY2, CNPY3, CNTLN, COASY, COG4, COL3A1, COLGALT2, COPA, COPZ1, COQ10A,
COQ6, COQ8A, CORO7, COTL1, CPE, CPPED1, CPS1, CRABP2, CRADD, CREB3L1, CREB3L3, CRIP1, CRISP3, CRMP1, CRYAA, CRYBG3, CRYM, CS, CSDC2, CSGALNACT2, CSNK1G2, CSTPP1, CTAG2, CTBP2, CTDP1,
CTNNA1, CTNNAL1, CTNNB1, CTSB, CTSC, CTSE, CTSL, CTSO, CTSZ, CUL3, CUX1, CUX2, CWC27, CWH43, CXCL17, CXCR3, CXCR4, CXXC1, CYB5D2, CYB5R1, CYBRD1, CYP27A1, CYP2B6, CYP2C18, CYP3A5,
CYP4A11, CYP4F11, CYP4F12, CYP4F2, CYTL1, CZIB, DAO, DAP3, DBR1, DCAF10, DCAF8, DCDC2, DCHS2, DDAH1, DDAH2, DDOST, DDX19A, DDX19B, DDX21, DDX24, DDX27, DDX51, DDX55, DEAF1, DEFA5,
DEFA6, DEFB1, DENND1C, DENND3, DEPP1, DEPTOR, DGCR6L, DHDH, DHRS11, DHRS3, DHRS4L2, DHRS9, DHRSX, DHX32, DHX35, DHX37, DHX40, DHX58, DIABLO, DIDO1, DIO3, DISP1, DLX2, DMAP1, DMBT1,
DMRT3, DNA2, DNAAF2, DNAAF5, DNAJA3, DNAJB12, DNAJB2, DNAJB5, DNAJC10, DNAJC19, DNASE1, DNHD1, DNMT3B, DNTTIP2, DOCK10, DOCK2, DOK3, DOK4, DPEP1, DPH2, DPP4, DPP9, DPY19L4, DPYS, DPYSL2,
DPYSL3, DPYSL5, DRC3, DROSHA, DSG2, DST, DSTN, DTX2P1-UPK3BP1-PMS2P11, DUS1L, DUS2, DUSP18, DUSP3, DUSP6, DVL2, DYNC1I2, DYRK1B, E2F3, E2F4, E2F5, ECH1, ECHS1, EDC4, EDEM2, EDN2, EEF1A1,
EEF1A2, EEF1AKMT3, EEF1D, EEF1G, EEF2, EFCAB7, EFHC2, EFNA3, EFR3A, EGF, EGLN1, EGLN3, EI24, EIF3D, EIF3E, EIF3I, EIF3K, EIF3L, EIF4A3, EIF4E, EIF4EBP1, EIF4ENIF1, EIF5A, EIF6, ELAVL1,
ELMO3, ELN, ELOC, ELP6, EMB, EMC3, EMCN, ENC1, ENO1, ENO2, ENTR1, EPCAM, EPHB2, EPN3, EPRS1, EPS8L3, ERAL1, ERBB3, ERC1, ERCC6L, EREG, ERF, ERLIN2, ERP29, ESAM,
ESD, ESRP1, ESYT2, ESYT3, ETFA, ETFDH, ETS2, ETV4, ETV7, EWSR1, EXOC3, EXOC3-AS1, EXOC3L1, EXOSC2, EZR, FA2H, FAAH2, FABP1, FABP2, FABP6, FABP7, FAH, FAM110B, FAM111A, FAM114A1,
FAM131A, FAM13A, FAM151A, FAM156A, FAM161A, FAM234A, FAM3A, FAM3C, FAM3D, FAM50A, FAM87A, FANCC, FAU, FBP2, FBXL12, FBXL19, FBXL20, FBXL5, FBXO22, FBXW5, FCGBP, FCGRT, FDX2, FEM1C, FER1L4,
FERMT1, FERMT2, FGF19, FGFR1, FGFR2, FGFR3, FGFR4, FGL2, FH, FHIP1B, FHIT, FHOD3, FIG4, FKBP2, FKBP8, FKBPL, FKTN, FLAD1, FLOT1, FLVCR1, FLVCR2, FMO1, FNTA, FOLH1, FOS,
FOXA3, FOXF1, FOXH1, FOXI1, FOXM1, FOXO3, FOXRED2, FPGT, FRMD8, FSCN1, FSTL4, FTH1, FTL, FTSJ3, FUBP1, FURIN, FUT3, FUT5, FUZ, G3BP1, G3BP2, GAA, GABARAPL1, GADD45A, GADD45B,
GADD45G, GADD45GIP1, GAL3ST2, GALE, GALNT10, GALNT11, GALNT12, GALNT14, GALNT2, GALNT6, GALNT9, GALR1, GANAB, GANC, GAPDH, GAPVD1, GAREM1, GAST, GATAD2A, GATD1, GATD3, GCHFR, GCNT3, GDA, GDAP2,
GDE1, GDI1, GDPD2, GDPD3, GEMIN6, GEMIN8, GFM1, GFM2, GGNBP2, GGT5, GGT6, GHDC, GHRHR, GHRL, GID8, GIMAP6, GIN1, GIPC2, GIPR, GJB2, GKN1, GKN2, GLB1, GLB1L2, GLDN,
GLMP, GLO1, GLP1R, GLP2R, GLRX2, GLS, GLUD1, GLUL, GNB3, GNE, GNPNAT1, GOLGA2, GOLGA4, GOLIM4, GON4L, GOSR1, GOSR2, GOT2, GPA33, GPATCH4, GPBP1L1, GPD2, GPHRA, GPHRB, GPR107,
GPRC5A, GPX3, GRAMD2B, GRB2, GREM1, GREM2, GRHPR, GRM8, GSDMA, GSDMB, GSKIP, GSN, GSTM1, GSTM2, GSTP1, GTF2F1, GTF2H2C, GTF2I, GTF2IRD1, GTF2IRD2B, GTF3C2, GTF3C6, GUCA2A, GUCA2B, GUCY2C,
GUF1, GUSB, H1-0, H2AC11, H2AC13, H2AC15, H2AC16, H2AC17, H2BC12, H2BC14, H3C1, H3C10, H3C11, H3C12, H3C2, H3C3, H3C4, H3C6, H3C7, H3C8, HABP2, HACD3, HACD4, HADHB, HAUS5,
HAUS6, HAUS7, HBG1, HBG2, HCK, HDAC11, HDAC5, HDAC7, HDAC8, HDHD3, HDHD5, HDX, HEATR6, HELQ, HEPH, HERC6, HERPUD2, HFE, HHLA2, HIBCH, HKDC1, HLA-DRA, HLA-DRB5, HLX, HMBOX1,
HMBS, HMCN2, HMGB1, HMGN3, HMOX2, HNF1B, HNRNPA0, HNRNPA2B1, HNRNPA3, HNRNPC, HNRNPDL, HNRNPF, HNRNPH1, HNRNPH3, HNRNPK, HNRNPL, HOOK3, HOXA9, HOXB5, HOXB6, HOXB7, HOXD10, HOXD9, HPDL, HPGD,
HPS3, HPSE, HRH2, HSD17B11, HSD17B2, HSD3B2, HSD3B7, HSDL2, HSP90AA1, HSP90AB1, HSPA1A, HSPA1B, HSPA4, HSPA5, HSPA8, HSPA9, HSPD1, HSPG2, HSPH1, HTR2B, HTR3A, HTR3B, HTR4, HYAL1, IAH1,
IARS1, ICA1, ICOSLG, IDH1, IDH2, IDH3A, IER2, IFI27L1, IFIT1, IFT38, IGF2BP2, IGFBP4, IGFLR1, IL12RB1, IL15, IL17RE, IL32, IL37, ILF3, ILK, IMMT, IMPDH2, INA, INO80B, INPP1,
INPP5B, INSC, INSL5, INTS11, INTS12, INTS8, IQCB1, IQGAP1, IRF2BP1, ISG15, ISOC2, ISX, ITGA9, ITGB7, ITLN1, ITLN2, ITM2C, ITPA, ITPKB, JAK1, JCHAIN, JDP2, JMJD6, KANSL3, KATNBL1,
KAZALD1, KCMF1, KCNJ13, KCNK15, KCTD5, KCTD9, KDELR3, KERA, KHNYN, KIAA1191, KIAA1549, KIF16B, KIF18A, KIF20B, KIF21A, KIF24, KITLG, KLC3, KLC4, KLHL15, KLHL24, KLK6, KLKB1, KLRK1, KMT5B,
KRAS, KRT18, KRT20, KRT24, KRT7, KRT8, KRTAP13-3, KRTCAP2, KYAT3, L3MBTL2, LAMB1, LAMTOR5, LARP1, LARP1B, LARP4, LAT, LDHA, LDHB, LEFTY1, LEO1, LGALS1, LGALS12, LGALS2, LGALS3, LGALS3BP,
LGALS4, LGALS8, LGALS9, LGALS9B, LGALS9C, LIF, LILRB5, LIMA1, LIME1, LIPF, LIPH, LITAF, LMLN, LMNA, LMNB1, LMO2, LNPK, LNX2, LONRF3, LPAR2, LPCAT4, LPP, LPXN, LRG1, LRPPRC,
LRRC19, LRRC49, LRRC66, LRRCC1, LRRFIP2, LSAMP, LSG1, LTB, LTBP3, LUM, LYG1, LYPLA2, LYRM1, LYZ, LZIC, LZTR1, MACC1, MAFF, MAGI3, MAIP1, MAMDC2, MANF, MAP1B, MAP2K2, MAP3K10,
MAP3K9, MAP4, MAPKAP1, MAPKAPK3, MARCHF1, MARS1, MARS2, MBLAC2, MBNL2, MBOAT7, MBTD1, MC1R, MCM2, MCMDC2, MCRS1, MDH1, MDM2, MDM4, MDP1, ME3, MECP2, MED1, MED18, MED4, MELK,
MEP1A, MEP1B, MEPCE, MEST, METTL18, METTL25, MFF, MFN1, MFSD1, MFSD11, MFSD6, MGA, MGAM, MGLL, MGME1, MICAL1, MICAL2, MICALL2, MIOX, MIR4315-1, MIR4315-2, MIS18BP1, MISP, MLLT6, MLNR,
MLX, MMP7, MOB2, MOCS1, MOCS2, MOGAT2, MORF4, MPPED2, MPST, MPZL3, MRAP2, MREG, MRM1, MRPL11, MRPL34, MRPL35, MRPL38, MRPL49, MRPS11, MRPS12, MRPS7, MS4A10, MS4A12, MSL1, MSMO1,
MSTN, MT1M, MT1X, MTAP, MTARC2, MTDH, MTERF1, MTERF4, MTG2, MTHFD2, MTIF3, MTMR11, MTMR8, MTRFR, MTTP, MUC12, MUC13, MUC17, MUC2, MUC20, MUC3A, MUC4, MUC6, MUCL3, MYCT1,
MYH11, MYH14, MYL6, MYLK, MYO10, MYO15B, MYO1A, MYO5B, MYO9B, MYOM3, NAA15, NAA16, NAA35, NAA50, NAALADL1, NAALADL2, NABP1, NAGK, NAGPA, NAGS, NAPEPLD, NARS1, NBL1, NBN, NCBP3,
NCF2, NCKAP1L, NDE1, NDFIP1, NDRG2, NDUFA9, NDUFB9, NDUFS1, NDUFS3, NECAP2, NEK3, NELL2, NEMF, NENF, NEUROG3, NFIB, NFKB1, NIP7, NIPA2, NIPSNAP1, NIPSNAP2, NKAIN3, NKAP, NKX2-3, NLGN1,
NLRP2, NLRP3, NLRX1, NME1, NME4, NMNAT3, NMRK1, NMUR2, NOB1, NOP14, NOP16, NOP2, NOS2, NOSTRIN, NOTUM, NOX1, NOXA1, NOXO1, NPHS2, NPM1, NPRL2, NPTN, NQO1, NR1H4, NR1I3,
NR2C1, NR4A1, NRF1, NRG1, NRIP2, NRXN3, NSMF, NSUN3, NSUN4, NSUN5P2, NTN4, NTRK1, NUCKS1, NUDT13, NUFIP1, NUP160, NUP37, NUP62CL, NUP85, NXPE1, NXPE2, NXPE4, OAS1, OCLN, ODAPH,
OGFOD2, OGG1, OGT, OLFM4, OLFML3, ORMDL3, OSBPL2, OSER1, OSMR, OTUB1, OTUD4, OTUD5, OVCA2, OXCT1, P3H1, P4HA3, P4HB, P4HTM, PA2G4, PABPC1, PAFAH1B1, PAFAH1B2, PAG1, PAMR1, PAPSS2,
PAQR5, PAQR7, PARD3B, PARK7, PARP1, PARP12, PARP8, PARVB, PATZ1, PAX4, PAXIP1, PCBP1, PCDH18, PCGF2, PCMT1, PCNP, PCNX1, PCNX2, PDCD7, PDE10A, PDE5A, PDE9A, PDGFRA, PDIA3, PDSS1,
PDXP, PDZK1, PEBP1, PECR, PEDS1, PEDS1-UBE2V1, PEX11A, PEX19, PEX26, PEX6, PFDN1, PFN1, PGA3, PGA4, PGAM1, PGAP3, PGC, PGGHG, PGK1, PGLS, PGM2, PGPEP1, PHB1, PHB2, PHC2,
PHETA2, PHF10, PHF20L1, PHF23, PHF5A, PHKA2, PHOSPHO1, PHYKPL, PICK1, PID1, PIF1, PIGG, PIGO, PIGR, PIK3R6, PIM3, PIMREG, PITPNA, PITPNM1, PKM, PKNOX2, PKP3, PLA2G15, PLA2G2A, PLA2G4F,
PLA2G5, PLAAT3, PLAAT4, PLAGL1, PLBD1, PLCD3, PLCL1, PLD3, PLEKHA1, PLEKHA3, PLEKHA5, PLEKHB1, PLEKHB2, PLIN3, PLK1, PLK2, PLOD3, PLS1, PLSCR1, PLSCR4, PLXNB1, PMF1, PMPCA, PMS2P1, PMS2P3,
PMS2P5, PNPLA6, PNPLA7, PODN, PODNL1, POF1B, POGZ, POLR1A, POLR1D, POLR2J, POPDC2, POT1, POU2AF1, POU2AF3, POU2F3, PPA1, PPA2, PPHLN1, PPIA, PPIE, PPIL4, PPM1A, PPM1B, PPP1CA, PPP1CB,
PPP1CC, PPP1R11, PPP1R12A, PPP1R14D, PPP1R15B, PPP1R1B, PPP1R21, PPP1R26, PPP1R37, PPP1R9A, PPP2R1A, PPP2R3C, PPP2R5D, PPP4R3A, PPP6R3, PQBP1, PRDM10, PRDX1, PRDX2, PRDX3, PRDX4, PRDX6, PRICKLE3, PRICKLE4, PRKAA1,
PRKCZ, PROC, PROM1, PRPF4, PRPF40B, PRPF6, PRPS1, PRR15, PRRC2B, PRRC2C, PRSS1, PRSS8, PSEN2, PSG3, PSKH1, PSMA1, PSMA2, PSMA7, PSMB10, PSMB2, PSMB3, PSMB6, PSMC2, PSMC3, PSMD14,
PSME3IP1, PSTK, PTBP1, PTCD3, PTGDR, PTGER3, PTGES, PTK7, PTOV1, PTPN12, PTPN23, PTPN3, PTPN4, PTPRB, PTPRJ, PTPRR, PTTG1IP, PUDP, PUS7L, PYCARD, PYCR1, PYCR2, PYGB, PYY, QDPR,
QPCTL, RAB11FIP1, RAB17, RAB19, RAB1A, RAB21, RAB22A, RAB23, RAB25, RAB3IL1, RAC1, RACK1, RAD17, RALGPS1, RAN, RANBP3, RAP1B, RARG, RARRES2, RASAL3, RASSF6, RASSF9, RBKS, RBM15B, RBM28,
RBM8A, RBP2, RBP5, REC8, RECQL5, REG3A, REG4, REL, RELA, RELT, REN, RERGL, RETNLB, RETREG1, RETSAT, REXO1, RGN, RGS14, RHBDL2, RHEBL1, RHOA, RHOF, RHOJ, RIMS1, RIPOR1,
RMC1, RNASE2, RNASE3, RNASEL, RNASET2, RNF111, RNF121, RNF166, RNF167, RNF185, RNF186, RNF19A, RNF20, RNF32, RNF38, RNF40, RNF43, RNGTT, RNH1, ROBO4, RORC, RP1L1, RPL13, RPL15, RPL18,
RPL21, RPL24, RPL26, RPL27A, RPL28, RPL3, RPL35A, RPL37, RPL39, RPL5, RPL9, RPLP0, RPP21, RPRD1A, RPS10, RPS15A, RPS18, RPS18P12, RPS19, RPS2, RPS20, RPS21, RPS29, RPS3, RPS5,
RPS6, RPS6KA1, RPS8, RPS9, RPSA, RRP1, RRP7A, RSAD1, RSL1D1, RSRC2, RTEL1, RUVBL1, RUVBL2, SAE1, SAMD9, SART1, SBF2, SCAP, SCAPER, SCEL, SCFD2, SCN5A, SCNN1A, SDAD1, SDC4,
SDCBP, SDCCAG8, SDHA, SEC11A, SEL1L3, SELENBP1, SEMA4A, SEMA4B, SEMA4D, SENP1, SEPTIN1, SEPTIN11, SEPTIN2, SEPTIN5, SERBP1, SERF2, SERPINA1, SERPINA4, SERPINB1, SERPINB5, SERPINB6, SETD2, SETDB2, SFTA2, SGIP1,
SGK2, SGO2, SH3D19, SH3RF2, SHQ1, SHROOM3, SI, SIAH1, SIDT1, SIGIRR, SIRT7, SLC10A2, SLC11A2, SLC12A2, SLC12A8, SLC13A1, SLC14A1, SLC15A1, SLC16A1, SLC16A9, SLC17A4, SLC17A5, SLC19A1, SLC19A2, SLC22A11,
SLC22A12, SLC22A2, SLC22A23, SLC22A4, SLC22A6, SLC22A7, SLC23A1, SLC23A3, SLC25A16, SLC25A3, SLC25A34, SLC25A39, SLC25A40, SLC26A3, SLC26A6, SLC27A2, SLC28A1, SLC28A2, SLC28A3, SLC29A1, SLC29A3, SLC2A3, SLC2A4, SLC2A5, SLC30A5,
SLC30A9, SLC34A2, SLC35A2, SLC35A3, SLC35B2, SLC35B3, SLC35D2, SLC35E1, SLC35F2, SLC35H1, SLC36A1, SLC37A4, SLC38A12, SLC38A6, SLC39A10, SLC39A14, SLC39A3, SLC39A5, SLC39A9, SLC41A3, SLC44A2, SLC44A3, SLC44A4, SLC47A1, SLC47A2,
SLC51A, SLC5A10, SLC5A12, SLC5A4, SLC5A6, SLC5A9, SLC61A1, SLC66A1, SLC66A3, SLC6A18, SLC6A7, SLC71A1, SLC7A2, SLC9A2, SLC9A3, SLC9A4, SLC9A8, SLFN13, SLITRK6, SLPI, SLTM, SLU7, SMAD2, SMAD3, SMAGP,
SMAP1, SMAP2, SMARCC2, SMARCD2, SMC6, SMCO4, SMG8, SMIM3, SMPDL3B, SMR3B, SMS, SMTN, SMU1, SMUG1, SMYD2, SMYD3, SNAP47, SNCG, SND1, SNORA29, SNORD118, SNRNP25, SNRPA1, SNRPF, SNTA1,
SNX16, SNX2, SNX3, SNX33, SNX7, SOAT2, SOD1, SOD2, SOD3, SOX10, SP1, SP110, SPAG16, SPATA20, SPATA7, SPCS3, SPDEF, SPDL1, SPG11, SPG7, SPIB, SPINT1, SPINT2, SPON2, SPRING1,
SPRTN, SQLE, SRI, SRP14, SRPRB, SRRM1, SRRM2, SRSF1, SRSF5, SRSF6, SRSF9, SS18L1, SSR2, ST13, ST3GAL4, ST6GALNAC6, ST7, ST7L, ST8SIA1, STAP2, STARD10, STARD3, STARD3NL, STARD5, STC1,
STEAP3, STEAP4, STIP1, STK16, STK17A, STK33, STMN1, STN1, STOML1, STRAP, STT3A, STUB1, STX12, STX3, STXBP6, SUGP2, SULF2, SULT1A1, SULT1C2, SUMF1, SUMF2, SUMO1, SUPT3H, SURF1, SUSD2,
SVEP1, SYBU, SYMPK, SYNCRIP, SYNGR2, TAC1, TACC1, TACR2, TADA2B, TADA3, TAF1B, TAF2, TAGLN3, TAOK3, TARDBP, TASP1, TBC1D23, TBC1D2B, TBC1D9B, TBCD, TC2N, TCEA3, TCEAL3, TCEANC, TCF19,
TCF7L2, TCTN1, TDG, TDP2, TDRD6, TEFM, TENT4B, TENT5A, TERF2IP, TERT, TET3, TF, TFB2M, TFF1, TFF2, TFF3, TGFA, TGFB1, TGM2, THAP1, THEMIS, THNSL2, THOC5, THOC7, THRAP3,
THUMPD2, TICRR, TIGD6, TIMM50, TINAGL1, TIPE2, TJP3, TLCD3A, TLE1, TM2D3, TM4SF20, TM4SF4, TM9SF2, TMBIM1, TMC4, TMC5, TMC7, TMCO1, TMCO4, TMED10, TMEFF2, TMEM106B, TMEM134, TMEM139, TMEM143,
TMEM161A, TMEM163, TMEM183A, TMEM184A, TMEM184C, TMEM187, TMEM200A, TMEM205, TMEM214, TMEM223, TMEM248, TMEM252, TMEM260, TMEM267, TMEM35A, TMEM39A, TMEM39B, TMEM45B, TMEM54, TMEM61, TMEM68, TMEM80, TMEM86A, TMIGD1, TMOD2,
TMOD3, TMPRSS15, TMPRSS4, TMTC1, TMTC3, TMX1, TMX3, TNFAIP8, TNFRSF10B, TNFRSF21, TNIP1, TNPO3, TNRC6A, TNS2, TOMM40, TOR3A, TOR4A, TP53, TP53I11, TP53I13, TP53I3, TP53RK, TP73, TPD52, TPI1,
TPK1, TPM1, TPM2, TPM3, TPM4, TPST2, TRABD2A, TRAF1, TRAF2, TRAF3IP2, TRAPPC11, TRAPPC3, TRAPPC5, TRIM15, TRIM31, TRIM39, TRIM39-RPP21, TRIM8, TRIOBP, TRIP10, TRIT1, TRMO, TRMT1, TRMT2A, TRMT2B,
TRNAU1AP, TRPM6, TRPM7, TRPV4, TSC22D1, TSC22D3, TSEN15, TSEN2, TSHZ1, TSKU, TSPAN1, TSPAN13, TSPAN3, TSPAN33, TSPAN8, TTC3, TTC38, TTR, TUBA1A, TUBA1B, TUBA1C, TUBAL3, TUBB, TUBB2A, TUBB2B,
TUBD1, TUFM, TXN, TXNDC12, TXNDC15, TXNL1, TYMS, TYW1, TYW2, U2AF1L4, U2AF2, UBA1, UBAP1, UBE2D2, UBE2E1, UBE2E3, UBE2K, UBE2N, UBE2S, UBE2V2, UBLCP1, UBQLN4, UBXN1, UBXN11, UCHL1,
UCK1, UFM1, UGT1A10, UGT1A8, UGT3A1, UMPS, UNC45A, UNC5CL, UPP1, UQCRC1, UQCRC2, URGCP, URM1, USH1C, USP22, USP34, USP38, USP47, USP48, UTP6, UVSSA, VAV2, VDAC1, VDAC2, VIL1,
VIM, VIPR1, VIRMA, VMA12, VPS16, VPS26A, VPS33A, VPS35, VPS45, VPS52, VPS8, VRK2, VSIG1, VSIG10, VSIG2, VTA1, WARS1, WBP1L, WDFY3, WDR1, WDR13, WDR33, WDR44, WDR48, WDR55,
WDR77, WDR83OS, WFDC1, WFDC2, WNT11, WSB1, WSB2, WSCD1, WWOX, XDH, XPNPEP2, XRN1, XRN2, YIF1B, YIPF4, YRDC, YTHDF1, YWHAB, YWHAE, YWHAG, YWHAZ, YY1AP1, ZBTB20, ZC4H2, ZCCHC10,
ZCCHC7, ZCCHC8, ZDHHC14, ZDHHC2, ZDHHC3, ZDHHC7, ZFAND1, ZFP2, ZFP64, ZFR, ZG16, ZMYND11, ZNF195
